Epsilon DNA polymerase complex
Homo sapiens, Harmonizome dataset COMPARTMENTS Text-mining Protein Localization Evidence Scores 2025

A heterotetrameric DNA polymerase complex that catalyzes processive DNA synthesis in the absence of PCNA, but is further stimulated in the presence of PCNA. The complex contains a large catalytic subunit and three small subunits, and is best characterized in Saccharomyces, in which the subunits are named Pol2p, Dpb2p, Dpb3p, and Dpb4p. Some evidence suggests that DNA polymerase epsilon is the leading strand polymerase; it is also involved in nucleotide-excision repair and mismatch repair. (Gene Ontology, GO_0008622)

Link: http://amigo.geneontology.org/amigo/term/GO:0008622
Set type: cellular component
Association: protein-cellular component associations from automated text-mining of biomedical literature
Measurement: association by text-mining

Genes (1000):
POLE, CDC45, POLD1, WDHD1, PCNA, POLL, MCM10, POLE4, TOPBP1, TICRR, POLE2, POLE3, POLM, LRIG1, REV3L, FEN1, MSH6, GINS4, REV1, CDT1, DBF4, MSH2, EXO1, CDC6, GINS3,
MLH1, MCM4, PMS2, CHTF18, CLSPN, PRIMPOL, POLD2, TENT4A, DNA2, MSH3, RAD18, TIPIN, XRCC1, MCM6, SERPINA2, POLA1, POLD3, ERCC1, CHTF8, XPA, CHEK2, TP53, DSCC1, LRIG3, POLH,
MAD2L2, RAD52, TOP1, ERCC2, TIMELESS, MCM5, PIF1, RAD51, CDC7, PMS1, PRIM1, RAD17, RAD23B, CHEK1, ATAD5, BRCA2, ERCC3, MCM3, BRCA1, RFC2, APEX1, RAD9A, ATM, POLD4, POLA2,
MUTYH, RECQL4, OGG1, PRIM2, CD274, RAD50, BRIP1, NTHL1, MRC1, WRN, MUS81, ATRIP, HUS1, ARID1A, RFC5, FANCM, MLH3, RFC3, UNG, APTX, HLTF, PNKP, MMS19, RFC4, H2AC20,
DDB2, H2AC19, RTEL1, POLI, PARP1, NEIL3, PRKDC, MTBP, DONSON, SMARCAL1, XRCC6, NEIL1, TDP1, UBE2V2, TP53BP1, DDB1, SSBP1, PTEN, ATRX, PAICS, H3-3B, ZRANB3, SLC19A1, PDCD1, H3-5,
FANCD2, H3-4, H3-7, XRCC4, RECQL, ERCC6, H2BC21, SHPRH, DDX11, XRCC5, WEE1, CDK2, UBE2N, CTLA4, ORC6, PALB2, POLN, POLR1A, MYC, RAD51C, TOP2A, SMUG1, GINS1, BRAF, USP1,
RMI1, TOP3A, PIK3CA, POLR1B, SLX4, RNASEH2A, ORC4, RPA3, CD8A, FANCI, EME1, RBBP8, ERBB2, SRSF1, PIK3R1, ESCO1, TRAIP, STN1, FBXW7, ORC5, XPC, TDG, PPP2R1A, RECQL5, NHEJ1,
CDC20, UVSSA, SPRTN, LIG4, RNASEH2B, H2AX, CCNA2, SUPT16H, CETN2, CTNNB1, LRR1, SMC5, CCNA1, CHRAC1, DNAH8, SMC3, ETAA1, CDK1, DIAPH2, APOBEC3B, NSMCE2, XAB2, SMARCA4, FANCA, ERCC4,
RNASEH1, FBH1, RAD54B, NEIL2, CCNL2, MGMT, PARP2, SMARCA2, POLDIP2, EGFR, MMS22L, APOBEC3A_B, ERCC8, SLCO6A1, DTL, GTF2H5, PDCD1LG2, MDM2, CUL4A, SLX1A, NRAS, SMARCA5, MBD4, RNASEH2C, TERT,
RNF8, L1CAM, MCM8, ASF1A, GTF2H1, USP7, MCM7, SMAD4, SEPTIN7, CDC27, ALKBH1, RNF43, UBE2I, KMT5A, DDX10, TONSL, ASF1B, CDKN2A, SMARCA1, RNF20, REEP5, LAG3, H2AZ1, RAD51D, BARD1,
SIRT2, RAD21, ORC3, EME2, CIAO1, MDC1, MPG, ARID5B, FANCC, WDR48, CHD7, FBF1, MCM9, APEX2, MMUT, UBE2K, CDK4, PAXIP1, RADX, NIPBL, RNF168, ESR1, PGR, MTOR, FOXN2,
GTF2H2, AKT1, CDC25A, VCP, DIAPH3, CD4, H3C7, CDK12, GTF2H4, XRCC3, TDP2, SDE2, CTC1, DNMT1, PIK3CG, STK11, GINS2, CUL2, SLC25A37, CTCF, APLF, DCLRE1A, CIAPIN1, BLM, TERF1,
XRCC2, RAD51B, SETD2, ALDH7A1, DHH, SMARCAD1, POLK, CCNE1, SETX, TBCE, E2F1, ARTN, FGFR2, SIVA1, RGPD3, FANCE, SIRT1, PIK3CB, NUBP2, CLSTN1, H4C15, FAAP24, SCAI, IDO1, TFF2,
CDC34, FANCG, FANCL, CDPF1, DRAP1, HAVCR2, FANCF, ACVR2A, TINAGL1, PARG, NAE1, UBE2M, TWNK, H4C7, IFNG, HROB, EPCAM, MCMBP, IGHMBP2, DAXX, WRNIP1, TYMS, POLR2A, CENPA, RPL22,
PDS5A, NF1, NDC80, PIAS2, SMC6, WWOX, PCLAF, PLK1, TOP1MT, MSH5, MRE11, H2BC5, GTF2H3, MSH4, CIAO2B, NEDD8, TGFB1, DCUN1D1, GMNN, IDH1, ZNF629, ZNF763, ZNF44, ZNF501, H2BC4,
ZNF436, ZNF569, RRM2B, CIAO3, ADCY10, GAPDH, RFWD3, RBX1, PBRM1, H2BC9, H2BC14, FAAP20, POLDIP3, EP300, H2BC3, H2BC11, CHD4, OR3A3, TCEA1, ZGRF1, H2BK1, TCEA2, H2BC1, H2BW1, H2BW2,
H2BC12L, HDAC1, CCND1, SRCAP, H2BC13, H2BC18, ALKBH2, ZNF2, H2BC17, H2BC26, TCEA3, PROC, H2BC15, CBX8, FOXP3, TK2, ZNF274, H2BC12, FHIT, BMPR1A, FAAP100, NFS1, NR3C1, RAD54L, KAT2B,
TGFBR2, UHRF1, TFPI, SUV39H1, CDA, CCNH, POTEF, EZH2, UBE2T, OR1S2, MAGEA4, ALK, IPO4, TCHP, LOC112267897, DHFR, PAXX, AURKB, KAT2A, SETD1A, TOP2B, OR5M8, KMT2C, KMT2D, UBA1,
CUL1, HRAS, AICDA, TTK, DLL3, GEN1, LAMC3, SKP1, CKS1B, SMC1A, CCNE2, NAV2, GMNC, RCHY1, FSBP, SSRP1, HDAC9, JAK1, PXDNL, TBL1X, RRM2, PXDN, SMARCC1, UIMC1, H1-0,
PMEPA1, ESPL1, HPRT1, SETDB1, TINF2, PPM1D, CCNB1, MNAT1, FOXM1, BUB1, DLL4, UBE2D2, KAT7, HELB, RET, RTF2, MAT2A, AURKA, BAZ1A, HELQ, SPO11, ROS1, LGALS4, CCNF, PARP3,
AFAP1, DICER1, TIGIT, POLR2J3, HMGN1, VTCN1, STAT3, WAPL, ZFHX3, CHD1, DOT1L, ESCO2, NPLOC4, APOBEC1, BUB3, LIN9, CUL4B, HJURP, BOD1L1, AMER1, ALKBH3, PHGDH, CDK6, UXT, HSP90AA1,
MUC16, APOBEC3G, CDK7, PGK1, LRWD1, GATAD2B, FXN, POLR2J2, RHNO1, TCF7L2, PIAS4, SMC1B, TCF7L1, CGAS, CD28, EHMT2, FGFR1, RMI2, RNF4, DTYMK, OR10H3, BCL2, DR1, SUMO1, HDAC8,
RNF32, PTPRQ, FGFR3, MYCN, CDC25C, CSMD3, PHYHIPL, RTF1, CDKN1C, SUPT6H, SHLD1, GADD45A, SUGP1, FLII, KIAA1671, NHLRC1, SART3, PIAS1, CDC14A, ARID1B, RAD51AP1, RCC1, LMNB1, OR6Q1, HSP90AB1,
SAMHD1, TXN2, TBP, UBA3, AREG, GAN, BUB1B, WDR70, POLR2J, RAD23A, KAT5, EGF, OXTR, HERC5, MDM4, MND1, CEACAM5, HFM1, RNF2, GALNT12, CENPS-CORT, HDAC2, POLR2H, CASP3, DGUOK,
NUDT1, TNFRSF9, CDKN1B, NDOR1, KIT, ARID2, GZMA, BIRC5, FAF1, GTF3C1, SMC4, ERBB3, GZMB, NLRP4, MRNIP, DHX16, CABIN1, FBRSL1, RNF40, RBM24, ERCC5, JUN, POLR2I, FBXO5, HOXD13,
IL2, ALKBH5, CXCL9, NME1-NME2, OR1N1, SENP6, MPPE1, HIF1A, CDK8, HMCES, TNF, MAF, LOC102723407, OR6C4, DNMT3A, SEPTIN3, BAX, RBM10, PIK3C3, EEPD1, CENPF, ZUP1, CETN3, METTL3, CALML3,
SMARCB1, OR10A7, DNTT, MAP6, SUV39H2, CCNG1, CD68, OR2AG2, APOBEC3H, CHAF1A, CALM3, UBA2, APOBEC2, TERF2IP, P3H1, CALML6, CALML4, CALML5, PDGFRA, CD80, SENP3, LRP1B, ENDOV, TBL1XR1, SACK1B,
SHLD2, HAT1, GREM1, DEDD, IRF1, POLRMT, SAMD9, TRRAP, CENPX, LMNB2, ZBTB1, UBE2H, ATMIN, DHX9, TERF2, MYB, NTRK1, SULT1E1, PREX2, NASP, AXIN2, HELLS, UBXN7, EAPP, ASTE1,
KMT2A, CDKN3, NCAPD2, NSMCE3, APBB1, CIZ1, UBE2C, IFNW1, OR4D5, RNF7, FAT4, CD86, AASDHPPT, FAT1, IL6, OR56A4, OR5D14, UBE2A, FANCB, DCLRE1B, CREBBP, MAP3K1, DCK, TMC6, GGH,
ABL1, TMSB15C, SLC38A3, SMAD9, CHD6, REXO2, MAU2, UFD1, AKT3, CCR8, MAGI1, GNAS, CYP19A1, PKMYT1, SEM1, WDR87, TSPYL5, NFYB, RRM1, HDAC3, SLC35G6, CKMT2, CKMT1B, DRC11, ABCB7,
H3C13, CBR4, DNMT3B, KRTAP9-9, CKB, RPS20, ELOB, CDCA5, CKM, UBR1, UBE2S, SNAPC3, SMAD2, OBI1, CIP2A, TSPYL1, CHKA, INS, ACVR1B, OR5AR1, RASAL3, ABCB1, TREX1, PAX8, CDH4,
ERI3, IGF1, DFFB, HUWE1, ELOA2, GTF3A, CD36, BDP1, TET1, NFATC2IP, CCNO, CSF1R, SLTM, FIGNL1, KMT5B, CCNB2, DPH1, OR10G2, JAK2, OR10G8, LARP1, BIVM-ERCC5, IGF2, POLR1H, SPDL1,
ZNF395, ANO1, ELOC, PHF20, UPF1, ZBED1, FLT3, SLC6A4, LYRM4, PPP4R3B, CDC25B, GRWD1, ANXA5, IDH2, DMAP1, PDE6G, EHMT1, ANP32E, USP43, POT1, HMGB1, BFAR, TAF11, RRAD, TG,
SAPCD2, B2M, ISG15, SUPT5H, UBE2D3, NME6, FOXO1, GTF2H2C, SLC25A15, EP400, ERBB4, USP11, BRD4, CD40, PCNX2, CD276, TTC28, MGME1, DNAJB1, IPO13, CD27, TBK1, YTHDF2, STAT1, PGPEP1L,
CRYBG1, CD200, NPM1, KMT5C, SHOC1, KRTAP4-8, REL, KEAP1, POLG2, NF2, FOXG1, DCAF17, CHFR, DNAJC5, ZNF655, EXO5, SUGCT, DDX3X, TNKS2, OR52B2, POLR2D, CXCL13, FECH, STAG2, GZMM,
NFKB1, CUL5, DYRK4, SPOP, PRMT5, MAK16, HAUS6, VPS4B, STAG3, DHFR2, PTTG1, HIRA, SRC, CDKN2B, GNPDA1, KDM4D, METTL14, WRAP53, BRINP3, ACD, UBE2B, CD44, CUL3, TASOR, OR7E24,
POTEC, MYBL2, CTAG1B, FLT1, POLR2C, NUF2, DBF4B, ANXA6, PTCH1, KDM1A, UBE2G1, RUVBL1, PYDC1, MS4A4E, E2F4, SLC29A1, YTHDC2, FAM3D, TRAF7, CLCF1, CSNK2A2, WT1, OR4C3, SUPT4H1, SLC28A3,
CRB2, BTRC, FMR1, LDHA, IGF1R, HSPA8, USP36, EXOG, GLI1, UBE2D1, PTTG2, BCL2L1, PRDM2, CDC5L, SENP8, FUBP1, DDX1, GTF2B, OR2F1, IGSF11, APIP, ELOA, OR52I2, RBBP7, AGO4,
SOX9, ZNF630, FZR1, PTPN12, SNAI1, SOX2, NMT1, RBMY1D, RSPO1, CHAF1B, CCL2, TCF25, SMAD3, TERB2, TOMM34, RNF111, ADAR, TMEM200B, ANAPC1, IGFBP1, CCDC66, CCNC, KIF2C, PSMA6, CHD1L,
TSC2, HBD, ACIN1, CSNK1G1, NEK11, DDA1, USP37, FOXO3, DCAF1, MC3R, CNOT4, EWSR1, BRWD3, PLEKHS1, CASP8, POLR2E, POLR2L, TBC1D12, IL10, ZNF605, VCF2, UBD, ABRAXAS1, ARHGEF5, CCND2
